Hypermethioninemia
Homo sapiens, Harmonizome dataset DISEASES Text-mining Gene-Disease Association Evidence Scores 2025

An amino acid metabolic disorder that involves an excess of the amino acid methionine, in the blood. This condition can occur when methionine is not broken down properly in the body. (Human Disease Ontology, DOID_0050544)

Set type: disease
Association: gene-disease associations from automated text-mining of biomedical literature
Measurement: association by text-mining

Genes (93):
- MAT1A (methionine adenosyltransferase 1A)
- GNMT (glycine N-methyltransferase)
- AHCY (adenosylhomocysteinase)
- CBS (cystathionine beta-synthase)
- ADK (adenosine kinase)
- MAT2A (methionine adenosyltransferase 2A)
- BHMT (betaine--homocysteine S-methyltransferase)
- FAH (fumarylacetoacetate hydrolase)
- CTH (cystathionine gamma-lyase)
- MTR (5-methyltetrahydrofolate-homocysteine methyltransferase)
- MAT2B (methionine adenosyltransferase 2 non-catalytic beta subunit)
- SLC25A13 (solute carrier family 25 member 13)
- MMACHC (metabolism of cobalamin associated C)
- MTHFR (methylenetetrahydrofolate reductase)
- MMADHC (metabolism of cobalamin associated D)
- HMGCL (3-hydroxy-3-methylglutaryl-CoA lyase)
- ACAD8 (acyl-CoA dehydrogenase family member 8)
- SARDH (sarcosine dehydrogenase)
- PEMT (phosphatidylethanolamine N-methyltransferase)
- MCCC2 (methylcrotonyl-CoA carboxylase subunit 2)
- OTC (ornithine transcarbamylase)
- ALDH6A1 (aldehyde dehydrogenase 6 family member A1)
- AHCYL2 (adenosylhomocysteinase like 2)
- LMBRD1 (LMBR1 domain containing 1)
- MTRR (5-methyltetrahydrofolate-homocysteine methyltransferase reductase)
- ACADM (acyl-CoA dehydrogenase medium chain)
- ACADVL (acyl-CoA dehydrogenase very long chain)
- FTCD (formimidoyltransferase cyclodeaminase)
- DGUOK (deoxyguanosine kinase)
- ASS1 (argininosuccinate synthase 1)
- MCCC1 (methylcrotonyl-CoA carboxylase subunit 1)
- ACADS (acyl-CoA dehydrogenase short chain)
- MTHFD1 (methylenetetrahydrofolate dehydrogenase, cyclohydrolase and formyltetrahydrofolate synthetase 1)
- HADHA (hydroxyacyl-CoA dehydrogenase trifunctional multienzyme complex subunit alpha)
- ACADSB (acyl-CoA dehydrogenase short/branched chain)
- MPV17 (mitochondrial inner membrane protein MPV17)
- IVD (isovaleryl-CoA dehydrogenase)
- HPD (4-hydroxyphenylpyruvate dioxygenase)
- LCMT1 (leucine carboxyl methyltransferase 1)
- AHCYL1 (adenosylhomocysteinase like 1)
- MTAP (methylthioadenosine phosphorylase)
- ALAS1 (5'-aminolevulinate synthase 1)
- ABCD4 (ATP binding cassette subfamily D member 4)
- GCDH (glutaryl-CoA dehydrogenase)
- PAH (phenylalanine hydroxylase)
- MMAA (metabolism of cobalamin associated A)
- NHLRC2 (NHL repeat containing 2)
- SOCS2 (suppressor of cytokine signaling 2)
- CD320 (CD320 molecule)
- DMGDH (dimethylglycine dehydrogenase)
- DNAJC12 (DnaJ heat shock protein family (Hsp40) member C12)
- GAMT (guanidinoacetate N-methyltransferase)
- SLC22A5 (solute carrier family 22 member 5)
- CPT2 (carnitine palmitoyltransferase 2)
- ARHGAP42 (Rho GTPase activating protein 42)
- HIBADH (3-hydroxyisobutyrate dehydrogenase)
- BCKDK (branched chain keto acid dehydrogenase kinase)
- NAGS (N-acetylglutamate synthase)
- SENP2 (SUMO specific peptidase 2)
- MARS1 (methionyl-tRNA synthetase 1)
- UNC80 (unc-80 subunit of NALCN channel complex)
- NNMT (nicotinamide N-methyltransferase)
- MARS2 (methionyl-tRNA synthetase 2, mitochondrial)
- GPX6 (glutathione peroxidase 6)
- GPX5 (glutathione peroxidase 5)
- GPX8 (glutathione peroxidase 8 (putative))
- GPX7 (glutathione peroxidase 7)
- MMUT (methylmalonyl-CoA mutase)
- TYR (tyrosinase)
- GPX2 (glutathione peroxidase 2)
- NTPCR (nucleoside-triphosphatase, cancer-related)
- GPX3 (glutathione peroxidase 3)
- CPS1 (carbamoyl-phosphate synthase 1)
- GATM (glycine amidinotransferase)
- DEPTOR (DEP domain containing MTOR interacting protein)
- BCKDHA (branched chain keto acid dehydrogenase E1 subunit alpha)
- SHMT1 (serine hydroxymethyltransferase 1)
- PLN (phospholamban)
- MSRB2 (methionine sulfoxide reductase B2)
- RASSF1 (Ras association domain family member 1)
- L2HGDH (L-2-hydroxyglutarate dehydrogenase)
- HIBCH (3-hydroxyisobutyryl-CoA hydrolase)
- PCBD1 (pterin-4 alpha-carbinolamine dehydratase 1)
- OPLAH (5-oxoprolinase, ATP-hydrolysing)
- ALAD (aminolevulinate dehydratase)
- PREX2 (phosphatidylinositol-3,4,5-trisphosphate dependent Rac exchange factor 2)
- FBXL4 (F-box and leucine rich repeat protein 4)
- HLCS (holocarboxylase synthetase)
- NAGLU (N-acetyl-alpha-glucosaminidase)
- MMAB (metabolism of cobalamin associated B)
- GPT (glutamic--pyruvic transaminase)
- SHMT2 (serine hydroxymethyltransferase 2)
- SUCLA2 (succinate-CoA ligase ADP-forming subunit beta)
